Gene set: si:dkey-22i16
Species: Danio rerio
Database: FishEnrichr library GO Biological Process 2018
Set type: genes annotated to a Gene Ontology biological process

Genes (16):
- cpeb1b (cytoplasmic polyadenylation element binding protein 1b)
- cxcl11.7 (C-X-C motif chemokine ligand 11, tandem duplicate 7)
- gper1 (G protein-coupled estrogen receptor 1)
- il17a/f3 (interleukin 17a/f3)
- il17c (interleukin 17c)
- il17d (interleukin 17d)
- inpp5ka (inositol polyphosphate-5-phosphatase Ka)
- inpp5kb (inositol polyphosphate-5-phosphatase Kb)
- ldlra (low density lipoprotein receptor a)
- LOC100334604
- pxmp2 (peroxisomal membrane protein 2)
- romo1 (reactive oxygen species modulator 1)
- sh3bp4a (SH3-domain binding protein 4a)
- si:ch211-241b2
- tacr1a (tachykinin receptor 1a)
- tacr1b (tachykinin receptor 1b)
